cAMP protein kinase type II-beta (PRKAR2B)
Therapeutic Target Database, literature-reported target

Gene: PRKAR2B
Synonyms: cAMP-dependent protein kinase type II-beta regulatory subunit; Type RIIbeta regulatory subunit of protein kinase A; RIIbeta subunit of cAMP-dependent protein kinase; PKA RIIbeta-subunit
Class: Kinase
Function: Type II regulatory chains mediate membrane association by binding to anchoring proteins, including the MAP2 kinase. Regulatory subunit of the cAMP-dependent protein kinases involved in cAMP signaling in cells.

Drugs by highest clinical status
Terminated: BALANOL (inhibitor)
Investigative: AdcAhxArg4NH(CH2)6NH2 (inhibitor); AdcAhxArg4Lys-PEGOMe (inhibitor); AdoC(GABA)Arg6 (inhibitor); AdcAhxArg4Lys(biotin)-PEG-OMe (inhibitor); AdoC(Aun)Arg6 (inhibitor); AdoCGlyArg6 (inhibitor); AdoC(Aoc)Arg6 (inhibitor); AdcAhxArg6 (inhibitor); AdoC(betaAsp)2AlaArg6 (inhibitor); AdoC(Ahx)Arg6 (inhibitor); AdoC(beta-Ala)2AlaArg6 (inhibitor); AdoC(beta-Ala)Arg6 (inhibitor); AdoC(Dpr)2AlaArg6 (inhibitor); [3H]cAMP (inhibitor); Ro-4396686 (inhibitor); 4-[(3,5-diamino-1H-pyrazol-4-yl)diazenyl]phenol (inhibitor)
